# Developmental Disabilities (part 1 of 3)

Organism: Homo sapiens
Source: Rat Genome Database disease ontology annotations
Evidence codes: EXP inferred from experiment; IAGP association of genotype and phenotype; ISO sequence orthology

Disorders in which there is a delay in development based on that expected for a given age level or stage of development. These impairments or disabilities originate before age 18, may be expected to continue indefinitely, and constitute a substantial impairment. Biological and nonbiological factors are involved in these disorders. (From American Psychiatric Glossary, 6th ed)

Genes annotated directly (990):
- AAAS: IAGP from ClinVar PMID:11159947
- AARS1: IAGP from ClinVar PMID:25741868
- ABCA2: IAGP from ClinVar PMID:25741868
- ABCA4: IAGP from ClinVar; IAGP from ClinVar PMID:10958761
- ABCC6: IAGP from ClinVar PMID:10835643
- ABCC8: IAGP from ClinVar; IAGP from ClinVar PMID:25741868
- ABCC9: IAGP from ClinVar PMID:22608503
- ACAD8: IAGP from ClinVar PMID:25741868
- ACADS (acyl-CoA dehydrogenase short chain): IAGP from ClinVar PMID:14506246
- ACO2: IAGP from ClinVar PMID:25741868
- ACOX1: IAGP from ClinVar PMID:25741868
- ACP5: IAGP from ClinVar PMID:21217752
- ACSF3: IAGP from ClinVar PMID:25741868
- ACSL4: IAGP from ClinVar; IAGP from ClinVar PMID:25741868
- ACTA2: IAGP from ClinVar PMID:15138499
- ACTB: IAGP from ClinVar; IAGP from ClinVar PMID:12325076; IAGP from ClinVar PMID:25741868
- ACTG1: IAGP from ClinVar; IAGP from ClinVar PMID:25741868
- ACTL6A: IAGP from ClinVar PMID:25741868
- ACTL6B: IAGP from ClinVar PMID:25741868
- ACVR1: IAGP from ClinVar PMID:19085907
- ADAR: IAGP from ClinVar; IAGP from ClinVar PMID:25741868
- ADCY5: IAGP from ClinVar PMID:11310626
- ADGRB1: IAGP from ClinVar PMID:25741868
- ADGRG1 (adhesion G protein-coupled receptor G1): IAGP from ClinVar PMID:15044805; IAGP from ClinVar PMID:18414213; IAGP from ClinVar PMID:25741868
- ADK: IAGP from ClinVar PMID:25741868
- ADNP: IAGP from ClinVar; IAGP from ClinVar PMID:24531329; IAGP from ClinVar PMID:25741868
- ADSL: IAGP from ClinVar PMID:10090474; IAGP from ClinVar PMID:25741868
- AFF2: IAGP from ClinVar; IAGP from ClinVar PMID:25741868
- AFF3: IAGP from ClinVar PMID:25741868
- AFF4: IAGP from ClinVar; IAGP from ClinVar PMID:25730767
- AFG2A: IAGP from ClinVar PMID:25741868
- AFG3L2: IAGP from ClinVar PMID:25741868
- AGO1: IAGP from ClinVar; IAGP from ClinVar PMID:25741868
- AGO2: IAGP from ClinVar PMID:25741868
- AHCY: IAGP from ClinVar PMID:25741868
- AHDC1: IAGP from ClinVar; IAGP from ClinVar PMID:24791903
- AHI1: IAGP from ClinVar PMID:28492532
- ALDH18A1: IAGP from ClinVar PMID:25741868
- ALDH5A1: IAGP from ClinVar PMID:17576681; IAGP from ClinVar PMID:25741868; IAGP from ClinVar PMID:32223457
- ALDH7A1: IAGP from ClinVar PMID:19142996
- ALG1: IAGP from ClinVar PMID:25741868
- ALG13: IAGP from ClinVar; IAGP from ClinVar PMID:33734437
- ALG14: IAGP from ClinVar PMID:25741868
- ALG3: IAGP from ClinVar; IAGP from ClinVar PMID:25741868
- ALG8: IAGP from ClinVar PMID:25741868
- ALMS1: IAGP from ClinVar PMID:17594715; IAGP from ClinVar PMID:25741868
- ALOXE3: IAGP from ClinVar PMID:16116617
- ALS2: IAGP from ClinVar PMID:32581362
- ALX4: IAGP from ClinVar PMID:19692347
- AMER1: IAGP from ClinVar; IAGP from ClinVar PMID:19079258
- AMPD2: IAGP from ClinVar PMID:25558065; IAGP from ClinVar PMID:25741868
- ANK2: IAGP from ClinVar PMID:25741868
- ANKRD11: IAGP from ClinVar; IAGP from ClinVar PMID:21782149; IAGP from ClinVar PMID:25413698; 1 more
- ANKRD17: IAGP from ClinVar PMID:25741868
- ANOS1: IAGP from ClinVar PMID:21681106; IAGP from ClinVar PMID:25741868
- AP1G1: IAGP from ClinVar PMID:25741868
- AP1S2 (adaptor related protein complex 1 subunit sigma 2): IAGP from ClinVar PMID:17186471
- AP2S1: IAGP from ClinVar PMID:25741868
- AP4M1: IAGP from ClinVar PMID:24700674
- AP4S1: IAGP from ClinVar PMID:16199547
- ARCN1: IAGP from ClinVar PMID:25741868
- ARF3: IAGP from ClinVar PMID:25741868
- ARFGAP1 (ARF GTPase activating protein 1): EXP from CTD PMID:20805988
- ARFGEF1: IAGP from ClinVar; IAGP from ClinVar PMID:25741868
- ARHGAP1: IAGP from ClinVar PMID:25741868
- ARHGAP31: IAGP from ClinVar PMID:25741868
- ARHGAP32: IAGP from ClinVar PMID:25741868
- ARHGEF9: IAGP from ClinVar PMID:17893116; IAGP from ClinVar PMID:28492532
- ARID1A: IAGP from ClinVar; IAGP from ClinVar PMID:25741868; IAGP from ClinVar PMID:28492532
- ARID1B: IAGP from ClinVar; IAGP from ClinVar PMID:17576681; IAGP from ClinVar PMID:22426309; 6 more
- ARID2: IAGP from ClinVar; IAGP from ClinVar PMID:25741868
- ARID5B: IAGP from ClinVar PMID:25741868
- ARSL: IAGP from ClinVar PMID:12567415; IAGP from ClinVar PMID:16199547
- ARV1: IAGP from ClinVar PMID:25741868
- ARX: IAGP from ClinVar; IAGP from ClinVar PMID:25741868
- AS3MT: EXP from CTD PMID:28235556
- ASAH1: IAGP from ClinVar PMID:25741868
- ASH1L: IAGP from ClinVar; IAGP from ClinVar PMID:25741868
- ASH2L: IAGP from ClinVar PMID:26539891
- ASL: IAGP from ClinVar PMID:11747432; IAGP from ClinVar PMID:12384776
- ASXL1 (ASXL transcriptional regulator 1): IAGP from ClinVar; IAGP from ClinVar PMID:16412590; IAGP from ClinVar PMID:25741868
- ASXL3: IAGP from ClinVar; IAGP from ClinVar PMID:25131622; IAGP from ClinVar PMID:25741868; 1 more
- ATAD3A: IAGP from ClinVar; IAGP from ClinVar PMID:25741868; IAGP from ClinVar PMID:33023636
- ATN1: IAGP from ClinVar PMID:25741868; IAGP from ClinVar PMID:30827498
- ATP1A3: IAGP from ClinVar; IAGP from ClinVar PMID:14499619; IAGP from ClinVar PMID:15260953; 3 more
- ATP2B3: IAGP from ClinVar PMID:25741868
- ATP5F1A: IAGP from ClinVar PMID:23599390
- ATP5PO: IAGP from ClinVar PMID:25741868
- ATP6V0A1: IAGP from ClinVar PMID:25741868
- ATP7A: IAGP from ClinVar PMID:18414213; IAGP from ClinVar PMID:25741868
- ATP8A2: IAGP from ClinVar PMID:25741868
- ATPAF2: IAGP from ClinVar PMID:16199547
- ATRX: IAGP from ClinVar PMID:10632111; IAGP from ClinVar PMID:10995512; IAGP from ClinVar PMID:11050622; 3 more
- ATXN7L3: IAGP from ClinVar PMID:25741868
- AUTS2: IAGP from ClinVar; IAGP from ClinVar PMID:21681106; IAGP from ClinVar PMID:24776741; 2 more
- AVPR2: IAGP from ClinVar PMID:15872203
- BAP1: IAGP from ClinVar PMID:25741868
- BBS12: IAGP from ClinVar PMID:20827784
- BBS2: IAGP from ClinVar PMID:25741868
- BBS5: IAGP from ClinVar PMID:19797195
- BCAP31: IAGP from ClinVar PMID:25741868
- BCAS3 (BCAS3 microtubule associated cell migration factor): IAGP from ClinVar; IAGP from ClinVar PMID:34022130
- BCKDHB: IAGP from ClinVar PMID:25741868
- BCKDK: IAGP from ClinVar PMID:25741868
- BCL11A: IAGP from ClinVar PMID:12196208; IAGP from ClinVar PMID:25741868; IAGP from ClinVar PMID:25741869
- BCL11B: IAGP from ClinVar; IAGP from ClinVar PMID:25741868
- BCORL1: IAGP from ClinVar; IAGP from ClinVar PMID:25741868
- BICD2: IAGP from ClinVar PMID:25741868
- BMPER: IAGP from ClinVar PMID:25741868
- BPTF: IAGP from ClinVar; IAGP from ClinVar PMID:25741868; IAGP from ClinVar PMID:28942966
- BRAF: IAGP from ClinVar PMID:11313766; IAGP from ClinVar PMID:16439621; IAGP from ClinVar PMID:16474404; 3 more
- BRAT1: IAGP from ClinVar PMID:22279524
- BRCA2: IAGP from ClinVar PMID:20104584
- BRSK2: IAGP from ClinVar PMID:25741868; IAGP from ClinVar PMID:30879638
- BRWD3 (bromodomain and WD repeat domain containing 3): IAGP from ClinVar; IAGP from ClinVar PMID:36937954
- BSN: IAGP from ClinVar PMID:25741868
- BTD: IAGP from ClinVar PMID:10206677; IAGP from ClinVar PMID:25741868
- C12orf57 (chromosome 12 open reading frame 57): IAGP from ClinVar PMID:21937992; IAGP from ClinVar PMID:25741868
- C19orf12: IAGP from ClinVar PMID:23166001; IAGP from ClinVar PMID:25741868
- CACNA1A: IAGP from ClinVar; IAGP from ClinVar PMID:10371528; IAGP from ClinVar PMID:10408533; 7 more
- CACNA1B: IAGP from ClinVar PMID:25741868
- CACNA1C: IAGP from ClinVar PMID:23861362; IAGP from ClinVar PMID:25741868
- CACNA1D: IAGP from ClinVar; IAGP from ClinVar PMID:25741868; IAGP from ClinVar PMID:28492532
- CACNA1E (calcium voltage-gated channel subunit alpha1 E): IAGP from ClinVar PMID:17660294; IAGP from ClinVar PMID:22495309; IAGP from ClinVar PMID:25741868; 1 more
- CACNA1G: IAGP from ClinVar PMID:25741868; IAGP from ClinVar PMID:28492532
- CACNA1H: IAGP from ClinVar PMID:25741868
- CACNA1S: IAGP from ClinVar PMID:25741868
- CACNA2D1: IAGP from ClinVar PMID:25741868
- CALM1: IAGP from ClinVar PMID:25741868
- CAMK2A (calcium/calmodulin dependent protein kinase II alpha): IAGP from ClinVar; IAGP from ClinVar PMID:25741868; IAGP from ClinVar PMID:29100089
- CAMK2B: IAGP from ClinVar; IAGP from ClinVar PMID:25741868; IAGP from ClinVar PMID:28492532; 1 more
- CAMK2D: IAGP from ClinVar PMID:25741868
- CAMKMT: EXP from CTD PMID:26247364
- CAMTA1: IAGP from ClinVar PMID:25741868
- CAPN5: IAGP from ClinVar PMID:28492532
- CAPRIN1: IAGP from ClinVar PMID:25741868
- CARS2: IAGP from ClinVar PMID:25741868
- CASK: IAGP from ClinVar PMID:18414213; IAGP from ClinVar PMID:25741868; IAGP from ClinVar PMID:32581362
- CBL (Cbl proto-oncogene): EXP from CTD PMID:20694012; IAGP from ClinVar; IAGP from ClinVar PMID:20619386; 1 more
- CBS: IAGP from ClinVar PMID:25741868
- CC2D1A: IAGP from ClinVar PMID:25741868
- CC2D2A: IAGP from ClinVar PMID:16199547; IAGP from ClinVar PMID:19777577
- CCDC88C: IAGP from ClinVar PMID:18414213; IAGP from ClinVar PMID:25062847; IAGP from ClinVar PMID:25741868
- CCND2: IAGP from ClinVar; IAGP from ClinVar PMID:25741868
- CCT3: IAGP from ClinVar PMID:25741868
- CDC42BPB: IAGP from ClinVar PMID:25741868
- CDC45: IAGP from ClinVar PMID:28492532
- CDH2: IAGP from ClinVar PMID:25741868
- CDH23: IAGP from ClinVar PMID:18429043; IAGP from ClinVar PMID:25741868
- CDK10: IAGP from ClinVar PMID:25741868
- CDK13: IAGP from ClinVar PMID:25741868
- CDK5RAP2: IAGP from ClinVar PMID:25741868; IAGP from ClinVar PMID:28492532
- CDKL2: IAGP from ClinVar PMID:25741868
- CDKL5: IAGP from ClinVar; IAGP from ClinVar PMID:18414213; IAGP from ClinVar PMID:22872100; 3 more
- CELSR2: IAGP from ClinVar PMID:26539891
- CENPF: IAGP from ClinVar PMID:25741868
- CEP290: IAGP from ClinVar PMID:16682970
- CEP97: IAGP from ClinVar PMID:26539891
- CFTR: IAGP from ClinVar PMID:11280952; IAGP from ClinVar PMID:12007216
- CHAMP1: IAGP from ClinVar PMID:23020937; IAGP from ClinVar PMID:25741868
- CHD2: IAGP from ClinVar; IAGP from ClinVar PMID:23708187; IAGP from ClinVar PMID:25384982; 1 more
- CHD3: IAGP from ClinVar; IAGP from ClinVar PMID:22495309; IAGP from ClinVar PMID:25741868
- CHD4: EXP from CTD PMID:30559488; IAGP from ClinVar; IAGP from ClinVar PMID:25741868
- CHD5: IAGP from ClinVar; IAGP from ClinVar PMID:25741868
- CHD7: IAGP from ClinVar; IAGP from ClinVar PMID:16400610; IAGP from ClinVar PMID:17684005; 2 more
- CHD8: IAGP from ClinVar; IAGP from ClinVar PMID:22495309; IAGP from ClinVar PMID:25741868
- CHRNA2: IAGP from ClinVar; IAGP from ClinVar PMID:28492532
- CHRNA4: EXP from CTD PMID:20805988
- CHRNB1: IAGP from ClinVar PMID:17576681
- CIC: IAGP from ClinVar; IAGP from ClinVar PMID:25741868
- CIT (citron rho-interacting serine/threonine kinase): IAGP from ClinVar PMID:25741868
- CITED2: IAGP from ClinVar PMID:25741868
- CKAP5 (cytoskeleton associated protein 5): IAGP from ClinVar PMID:12569123
- CLCN1 (chloride voltage-gated channel 1): IAGP from ClinVar PMID:23152584
- CLCN3: IAGP from ClinVar PMID:24033266; IAGP from ClinVar PMID:25741868
- CLCN4: IAGP from ClinVar; IAGP from ClinVar PMID:23647072; IAGP from ClinVar PMID:25741868
- CLCN6: IAGP from ClinVar PMID:25741868
- CLDN5 (claudin 5): IAGP from ClinVar PMID:25741868
- CLN5: IAGP from ClinVar PMID:18414213
- CLPB: IAGP from ClinVar PMID:25741868
- CLTC: IAGP from ClinVar; IAGP from ClinVar PMID:19344873; IAGP from ClinVar PMID:25741868
- CNKSR2 (connector enhancer of kinase suppressor of Ras 2): IAGP from ClinVar PMID:25223753; IAGP from ClinVar PMID:25741868
- CNOT1: IAGP from ClinVar PMID:25741868
- CNOT3: IAGP from ClinVar PMID:25741868
- CNOT9: IAGP from ClinVar PMID:25741868
- CNTN4: EXP from CTD PMID:15106122; IAGP from ClinVar
- CNTN6: IAGP from ClinVar PMID:21681106
- CNTNAP2: IAGP from ClinVar PMID:19896112; IAGP from ClinVar PMID:24807205; IAGP from ClinVar PMID:28492532
- COG1: IAGP from ClinVar PMID:25741868
- COG6: IAGP from ClinVar PMID:26260076
- COG8: IAGP from ClinVar PMID:25741868
- COL11A2: IAGP from ClinVar PMID:15372529; IAGP from ClinVar PMID:25741868
- COL12A1: IAGP from ClinVar PMID:16199547; IAGP from ClinVar PMID:25741868
- COL18A1: IAGP from ClinVar PMID:28492532
- COL1A2: IAGP from ClinVar PMID:25741868; IAGP from ClinVar PMID:28492532
- COL2A1: IAGP from ClinVar PMID:28492532
- COL4A1: IAGP from ClinVar; IAGP from ClinVar PMID:17078022; IAGP from ClinVar PMID:20301768; 3 more
- COL4A2: IAGP from ClinVar PMID:22209247
- COL4A4: IAGP from ClinVar PMID:25741868
- COL7A1: IAGP from ClinVar PMID:10504458; IAGP from ClinVar PMID:11710955
- COMMD8: IAGP from ClinVar PMID:25741868
- COMP (cartilage oligomeric matrix protein): IAGP from ClinVar PMID:25741868
- COQ4: IAGP from ClinVar PMID:25658047
- COQ8A: IAGP from ClinVar PMID:18319074
- CPAP: IAGP from ClinVar PMID:15793586
- CPLANE1 (ciliogenesis and planar polarity effector complex subunit 1): IAGP from ClinVar PMID:16199547; IAGP from ClinVar PMID:24178751; IAGP from ClinVar PMID:25741868
- CPT2 (carnitine palmitoyltransferase 2): IAGP from ClinVar PMID:10090476
- CR2: IAGP from ClinVar PMID:22035880
- CRADD: IAGP from ClinVar PMID:25741868
- CREBBP (CREB binding lysine acetyltransferase): IAGP from ClinVar; IAGP from ClinVar PMID:16757948; IAGP from ClinVar PMID:18414213; 2 more
- CRELD1 (CRELD disulfide isomerase 1): IAGP from ClinVar PMID:25741868
- CSDE1: IAGP from ClinVar PMID:25741868
- CSF1R: IAGP from ClinVar PMID:22197934; IAGP from ClinVar PMID:25741868
- CSMD1: IAGP from ClinVar PMID:25741868
- CSNK2A1: IAGP from ClinVar PMID:11574463; IAGP from ClinVar PMID:25741868; IAGP from ClinVar PMID:27048600
- CSNK2B: IAGP from ClinVar; IAGP from ClinVar PMID:25741868
- CTCF (CCCTC-binding factor): IAGP from ClinVar; IAGP from ClinVar PMID:25741868
- CTNNA1: IAGP from ClinVar PMID:25741868
- CTNNB1: IAGP from ClinVar; IAGP from ClinVar PMID:22142829; IAGP from ClinVar PMID:23033978; 1 more
- CUL3: IAGP from ClinVar PMID:25741868
- CUL4B: IAGP from ClinVar; IAGP from ClinVar PMID:10978355; IAGP from ClinVar PMID:17236139; 1 more
- CWC27: IAGP from ClinVar PMID:25741868
- CYFIP2: IAGP from ClinVar PMID:21107423
- CYP11B2: IAGP from ClinVar PMID:12788848
- CYP2U1: IAGP from ClinVar PMID:23176821
- DARS2: IAGP from ClinVar PMID:17384640
- DCHS1: IAGP from ClinVar PMID:25741868
- DCTN2: IAGP from ClinVar PMID:25741868
- DCX: IAGP from ClinVar PMID:10369164; IAGP from ClinVar PMID:11175293
- DDC: IAGP from ClinVar PMID:25001633; IAGP from ClinVar PMID:25741868
- DDX3X: IAGP from ClinVar; IAGP from ClinVar PMID:12535527; IAGP from ClinVar PMID:22722829; 3 more
- DEAF1: IAGP from ClinVar; IAGP from ClinVar PMID:24668509; IAGP from ClinVar PMID:25741868; 1 more
- DENND5A: IAGP from ClinVar PMID:28492532
- DENND5B: IAGP from ClinVar PMID:25741868
- DHDDS: IAGP from ClinVar PMID:25741868; IAGP from ClinVar PMID:28492532
- DHTKD1: IAGP from ClinVar PMID:25741868
- DHX30: IAGP from ClinVar; IAGP from ClinVar PMID:25741868; IAGP from ClinVar PMID:28327206
- DHX36: IAGP from ClinVar PMID:25741868
- DIAPH1: IAGP from ClinVar PMID:28492532
- DIP2C: IAGP from ClinVar PMID:25741868; IAGP from ClinVar PMID:38421105
- DLAT: IAGP from ClinVar PMID:25741868
- DLG3: IAGP from ClinVar PMID:25741868
- DLG4: IAGP from ClinVar PMID:25741868
- DLL1: IAGP from ClinVar PMID:25741868
- DMAP1: IAGP from ClinVar PMID:25741868
- DMD: IAGP from ClinVar PMID:15643612; IAGP from ClinVar PMID:25741868
- DNM1: IAGP from ClinVar; IAGP from ClinVar PMID:25741868
- DNMT3A: IAGP from ClinVar; IAGP from ClinVar PMID:24614070; IAGP from ClinVar PMID:25741868; 2 more
- DOCK7: IAGP from ClinVar PMID:17576681; IAGP from ClinVar PMID:25741868
- DOCK8: EXP from CTD PMID:18060736
- DOK7: IAGP from ClinVar PMID:16917026
- DOT1L: IAGP from ClinVar PMID:37827158
- DPAGT1: IAGP from ClinVar PMID:22742743
- DPH2 (diphthamide biosynthesis 2): IAGP from ClinVar PMID:25741868
- DPYD: IAGP from ClinVar PMID:10071185; IAGP from ClinVar PMID:25741868
- DPYS: IAGP from ClinVar PMID:25741868
- DRD2: EXP from CTD PMID:21592505
- DRP2 (dystrophin related protein 2): IAGP from ClinVar PMID:28492532
- DSCAM: IAGP from ClinVar; IAGP from ClinVar PMID:28191889
- DSP: IAGP from ClinVar PMID:25741868
- DYM: IAGP from ClinVar PMID:12491225
- DYNC1H1: IAGP from ClinVar; IAGP from ClinVar PMID:18466635; IAGP from ClinVar PMID:21076407; 2 more
- DYNC2I1: IAGP from ClinVar PMID:25741868
- DYRK1A: IAGP from ClinVar; IAGP from ClinVar PMID:24088041; IAGP from ClinVar PMID:25167861; 2 more
- EBF3: IAGP from ClinVar; IAGP from ClinVar PMID:25741868
- ECHDC1: IAGP from ClinVar PMID:25741868
- ECHS1: IAGP from ClinVar PMID:25741868
- EDNRB: IAGP from ClinVar PMID:25741868
- EDRF1: IAGP from ClinVar PMID:25741868
- EEF1A2: IAGP from ClinVar PMID:25741868; IAGP from ClinVar PMID:28492532
- EEF1B2: IAGP from ClinVar PMID:25741868
- EFTUD2: IAGP from ClinVar PMID:24999515; IAGP from ClinVar PMID:25741868
- EHMT1: IAGP from ClinVar; IAGP from ClinVar PMID:15805155; IAGP from ClinVar PMID:25741868; 1 more
- EIF2AK2: IAGP from ClinVar PMID:25741868
- EIF2B3: IAGP from ClinVar PMID:25741868
- EIF2B5: IAGP from ClinVar PMID:12707859; IAGP from ClinVar PMID:25741868
- ELN: IAGP from ClinVar PMID:10190538; IAGP from ClinVar PMID:28492532
- EMC1: IAGP from ClinVar PMID:25741868; IAGP from ClinVar PMID:28492532
- EP300: IAGP from ClinVar; IAGP from ClinVar PMID:25741868; IAGP from ClinVar PMID:28492532
- EPG5: IAGP from ClinVar PMID:25741868; IAGP from ClinVar PMID:28492532
- EPRS1: IAGP from ClinVar PMID:25741868
- ERCC6: IAGP from ClinVar PMID:10767341; IAGP from ClinVar PMID:25741868
- ERCC8: IAGP from ClinVar PMID:19894250
- ERF: IAGP from ClinVar; IAGP from ClinVar PMID:25741868
- ERI1: IAGP from ClinVar PMID:25741868
- ETFDH: IAGP from ClinVar PMID:19758981
- EXTL3: IAGP from ClinVar PMID:25741868
- EZH1: IAGP from ClinVar PMID:25741868
- F2: IAGP from ClinVar PMID:20301327
- F8: IAGP from ClinVar PMID:25741868
- FA2H: IAGP from ClinVar PMID:15337768; IAGP from ClinVar PMID:20104589
- FAM177A1: IAGP from ClinVar PMID:25741868
- FAM20C: IAGP from ClinVar PMID:25741868
- FARS2: IAGP from ClinVar PMID:25741868
- FASN: IAGP from ClinVar; IAGP from ClinVar PMID:25741868
- FAT4: IAGP from ClinVar PMID:25741868
- FBN1 (fibrillin 1): IAGP from ClinVar PMID:15161917; IAGP from ClinVar PMID:21594993; IAGP from ClinVar PMID:24033266
- FBN2: IAGP from ClinVar PMID:28492532; IAGP from ClinVar PMID:30311386
- FBXL4: IAGP from ClinVar PMID:23993193; IAGP from ClinVar PMID:25741868
- FBXW11: IAGP from ClinVar PMID:25741868
- FBXW7: IAGP from ClinVar PMID:25741868
- FDXR: IAGP from ClinVar; IAGP from ClinVar PMID:25741868
- FGF10: IAGP from ClinVar PMID:25741868
- FGFR2: IAGP from ClinVar PMID:11390973
- FGFR3: IAGP from ClinVar PMID:10053006; IAGP from ClinVar PMID:10607835; IAGP from ClinVar PMID:25741868
- FKRP: IAGP from ClinVar PMID:25741868
- FKTN: IAGP from ClinVar; IAGP from ClinVar PMID:10545611
- FLNA: IAGP from ClinVar PMID:28492532
- FLT4: IAGP from ClinVar PMID:19002718
- FOXG1: IAGP from ClinVar PMID:1356269; IAGP from ClinVar PMID:19564653; IAGP from ClinVar PMID:19578037; 1 more
- FOXL2: IAGP from ClinVar PMID:16283882
- FOXP1: IAGP from ClinVar; IAGP from ClinVar PMID:16199547; IAGP from ClinVar PMID:25741868; 1 more
- FOXP2: IAGP from ClinVar PMID:27572252
- FOXRED1: IAGP from ClinVar PMID:22200994; IAGP from ClinVar PMID:25741868
- FRA10AC1: IAGP from ClinVar PMID:25741868
- FRMD5: IAGP from ClinVar PMID:25741868
- FRMPD4: IAGP from ClinVar; IAGP from ClinVar PMID:25741868
- FRRS1L: IAGP from ClinVar PMID:23056405
- FRYL: IAGP from ClinVar PMID:25741868
- FTSJ1: IAGP from ClinVar PMID:25741868
- FUCA1: IAGP from ClinVar PMID:10094192
- G6PD: IAGP from ClinVar PMID:10221015
- GABBR1: IAGP from ClinVar PMID:25741868
- GABBR2: IAGP from ClinVar PMID:25741868
- GABRA1: IAGP from ClinVar PMID:25741868
- GABRA4 (gamma-aminobutyric acid type A receptor subunit alpha4): IAGP from ClinVar PMID:25741868
- GABRB1: IAGP from ClinVar PMID:25741868
- GABRB2: IAGP from ClinVar PMID:25741868
- GABRB3: IAGP from ClinVar PMID:24909990; IAGP from ClinVar PMID:25741868; IAGP from ClinVar PMID:28492532
- GATAD2B: IAGP from ClinVar; IAGP from ClinVar PMID:23033978; IAGP from ClinVar PMID:25741868
- GATM: IAGP from ClinVar PMID:25741868
- GBE1: IAGP from ClinVar PMID:25741868
- GCH1: IAGP from ClinVar PMID:23660475
- GDI1: IAGP from ClinVar; IAGP from ClinVar PMID:25741868
- GET4 (guided entry of tail-anchored proteins factor 4): IAGP from ClinVar PMID:32395830
- GFAP: IAGP from ClinVar PMID:11138011
- GFER: IAGP from ClinVar PMID:25741868
- GFM2: IAGP from ClinVar PMID:25741868
- GHRHR: IAGP from ClinVar PMID:12444890
- GHSR (growth hormone secretagogue receptor): IAGP from ClinVar PMID:14715843
- GIGYF1: IAGP from ClinVar PMID:25741868
- GJB2: IAGP from ClinVar PMID:10049954; IAGP from ClinVar PMID:10204859; IAGP from ClinVar PMID:10218527; 1 more
- GJC2: IAGP from ClinVar; IAGP from ClinVar PMID:25741868
- GK (glycerol kinase): IAGP from ClinVar; IAGP from ClinVar PMID:25741868
- GLB1 (galactosidase beta 1): IAGP from ClinVar PMID:16314480
- GLDC: IAGP from ClinVar PMID:10873393; IAGP from ClinVar PMID:16601880
- GLI3: IAGP from ClinVar PMID:25741868
- GLRA1: IAGP from ClinVar PMID:11389164
- GLS: IAGP from ClinVar PMID:25741868
- GLUD1: IAGP from ClinVar PMID:10636977
- GLUL: IAGP from ClinVar PMID:25741868
- GMPPB: IAGP from ClinVar PMID:25741868
- GNAO1: IAGP from ClinVar PMID:25741868
- GNAS: IAGP from ClinVar PMID:17161328; IAGP from ClinVar PMID:25741868
- GNB1: IAGP from ClinVar; IAGP from ClinVar PMID:19344873; IAGP from ClinVar PMID:25485910; 3 more
- GNB2: IAGP from ClinVar PMID:25741868
- GNB5: IAGP from ClinVar PMID:25741868
- GNPTAB: IAGP from ClinVar PMID:25741868
- GRIA1: IAGP from ClinVar PMID:23033978
- GRIA3: IAGP from ClinVar; IAGP from ClinVar PMID:20716669; IAGP from ClinVar PMID:25741868; 2 more
- GRIA4: IAGP from ClinVar PMID:25741868

Identifier: DOID:9008086
Synonyms: Child Development Deviation; Child Development Deviations; Child Development Disorder; Child Development Disorders; Child Development Disorders, Specific; Developmental Delay
Parent terms: is a Neurodevelopmental Disorders
Child terms with annotated genes: AGAT deficiency (1); Ogden syndrome (1); succinic semialdehyde dehydrogenase deficiency (1); 3MC syndrome 3 (3); periventricular nodular heterotopia 7 (1); Arboleda-Tham syndrome (3); cerebellar hypoplasia (80); brachycephaly, trichomegaly, and developmental delay (1); developmental delay, hypotonia, and impaired language (1); early-onset epilepsy 2 (1); Zaki syndrome (1); diphthamide deficiency syndrome (4); cerebellar atrophy, developmental delay, and seizures (1); cerebellar atrophy with seizures and variable developmental delay (2); immunodeficiency, developmental delay, and hypohomocysteinemia (1); ICHAD syndrome (1); sideroblastic anemia with B-cell immunodeficiency, periodic fevers, and developmental delay (1); microcephaly, seizures, and developmental delay (2); Bainbridge-Ropers syndrome (1); cerebellofaciodental syndrome (1); AMED syndrome (1); congenital limbs-face contractures-hypotonia-developmental delay syndrome (2); osteosclerotic metaphyseal dysplasia (1); DeSanto-Shinawi syndrome (1); hypotonia, ataxia, and delayed development syndrome (1); complex cortical dysplasia with other brain malformations 15 (1); Siddiqi syndrome (1); Pierpont syndrome (1); hypermethioninemia due to adenosine kinase deficiency (1); Oliver-McFarlane syndrome (1); Cohen syndrome (2); Frank-Ter Haar syndrome (1); Bosch-Boonstra-Schaaf optic atrophy syndrome (1); congenital heart defects, dysmorphic facial features, and intellectual developmental disorder (1); spondylometaphyseal dysplasia Megarbane-Dagher-Melike type (1); KINSSHIP syndrome (1); DEVELOPMENTAL DELAY WITH DYSMORPHIC FACIES AND DENTAL ANOMALIES (1); DEVELOPMENTAL DELAY, IMPAIRED SPEECH, AND BEHAVIORAL ABNORMALITIES (2); Cleft Palate, Proliferative Retinopathy, and Developmental Delay (1); Nizon-Isidor Syndrome (1); Roifman-Chitayat Syndrome (2); DEVELOPMENTAL DELAY, INTELLECTUAL DISABILITY, OBESITY, AND DYSMORPHIC FEATURES (2); Turnpenny-Fry Syndrome (1); DEVELOPMENTAL DELAY, IMPAIRED GROWTH, DYSMORPHIC FACIES, AND AXONAL NEUROPATHY (2); Arthrogryposis, Cleft Palate, Craniosynostosis, and Impaired Intellectual Development (1); Osteoporosis, Childhood- or Juvenile-Onset, with Developmental Delay (1); TRIOKINASE AND FMN CYCLASE DEFICIENCY SYNDROME (1); Rajab Interstitial Lung Disease with Brain Calcifications (3); Pseudo-TORCH Syndrome (3); Developmental Delay with Hypotonia, Myopathy, and Brain Abnormalities (1); Lamb-Shaffer Syndrome (1); Microcephaly, Cataracts, Impaired Intellectual Development, and Dystonia with Abnormal Striatum (1); Growth Retardation, Developmental Delay, Coarse Facies, and Early Death (1); LEUKOENCEPHALOPATHY, DEVELOPMENTAL DELAY, AND EPISODIC NEUROLOGIC REGRESSION SYNDROME (1); Li-Campeau Syndrome (1); Glycosylphosphatidylinositol Biosynthesis Defect 25 (1); KOHLSCHUTTER-TONZ SYNDROME-LIKE (1); CEREBELLAR DYSFUNCTION, IMPAIRED INTELLECTUAL DEVELOPMENT, AND HYPOGONADOTROPIC HYPOGONADISM (1); Faundes-Banka Syndrome (1); DEVELOPMENTAL DELAY, HYPOTONIA, MUSCULOSKELETAL DEFECTS, AND BEHAVIORAL ABNORMALITIES (1)
